Organism: Homo sapiens
Source: Harmonizome dataset HuGE Navigator Gene-Phenotype Associations
Set type: phenotype
Association: gene-phenotype associations by automated GWAS curation
Measurement: genetic association by text-mining

Genes (37):
BAX, CD28, CD38, CD5, CTLA4, CYP1A1, CYP2C19, CYP2C9, CYP2D6, GNAS, GSTM1, GSTT1, ICOS, IL10, IL16, IL19, IL1A, IL1B, IL1RN, IL2, IL6, IRF4, KLRC4, LILRA4, LTA,
MDM2, MTHFR, MTRR, NAT2, NOD2, NQO1, POLB, PRKD2, SMAD7, TNF, TOPBP1, TP53

Gene set: Leukemia, Lymphocytic, Chronic, B-Cell
